# PMC2642890__F2

Organism: Homo sapiens
Source: Harmonizome dataset PFOCR Pathway Figure Associations 2024
Set type: pathway
Association: protein-pathway associations extracted from figures in published literature
Measurement: association by literature curation

Posttranscriptional regulation of gene networks by GREs (Pathway Figure Optical Character Recognition, )

Genes (58):
ABI1, ABL1, AHR, APAF1, ATM, ATR, BAD, BAX, BCL10, BCL6, BID, BTG2, CAD, CCNA1, CCNH, CDC25A, CDK2, CDK7, DIABLO, DNAJB9, E2F1, EGR2, ENDOG, ETS2, FAS,
FOXO1, GADD45A, GTF2E1, HSF2, HTRA2, ING1, IRF4, JUN, MDM2, MYB, MYC, NFYC, NR3C2, NR4A1, NRIP1, PLK1, PPID, PPM1D, PPP2CA, RARA, ROCK1, RUNX1, SGK1, SIAH1, SIN3A,
SMAD3, SMAD4, SMAD7, TNF, TRAF1, UBE3A, WEE1, XBP1

Study: PMC2642890
Link: https://pfocr.wikipathways.org/figures/PMC2642890__F2.html
